Smc5-Smc6 complex
Candida albicans SC5314, Gene Ontology annotations

A conserved complex that contains a heterodimer of SMC proteins (Smc5p and Smc6p, or homologs thereof) and several other proteins, and is involved in DNA repair and maintaining cell cycle arrest following DNA damage. In S. cerevisiae, this is an octameric complex called Mms21-Smc5-Smc6 complex, with at least five of its subunits conserved in fission yeast and humans.

Identifier: GO:0030915
Parent terms: is a SUMO ligase complex; part of condensed chromosome
Aspect: cellular component
Evidence codes: IBA biological aspect of ancestor; IEA electronic annotation

Genes annotated directly (1):
- CAALFM_C504790CA (uncharacterized protein): part of, IEA; IBA

Genes annotated directly: part of, IBA (4):
- CAALFM_C400800WA (Smc5-Smc6 complex subunit)
- MMS21 (SUMO ligase)
- SMC5 (DNA repair ATPase)
- SMC6 (DNA repair protein)
